microRNA set: L-glutamine import across plasma membrane (GO:1903803)
Species: Homo sapiens
Database: miEAA, GO Annotations indirect mature

microRNAs (98):
- hsa-miR-340-5p
- hsa-miR-9-3p
- hsa-miR-4691-5p
- hsa-miR-6857-5p
- hsa-miR-152-3p
- hsa-miR-301a-3p
- hsa-miR-4704-5p
- hsa-let-7b-5p
- hsa-miR-6857-3p
- hsa-miR-548at-5p
- hsa-miR-8081
- hsa-miR-1281
- hsa-miR-877-3p
- hsa-miR-3912-5p
- hsa-miR-16-5p
- hsa-miR-5193
- hsa-miR-1288-3p
- hsa-miR-6792-3p
- hsa-miR-631
- hsa-miR-181d-5p
- hsa-miR-5590-3p
- hsa-miR-320d
- hsa-miR-4711-5p
- hsa-miR-26a-5p
- hsa-miR-4682
- hsa-miR-101-3p
- hsa-miR-1296-3p
- hsa-miR-320a-3p
- hsa-miR-1245b-3p
- hsa-miR-6881-3p
- hsa-miR-4450
- hsa-miR-142-5p
- hsa-miR-4699-3p
- hsa-miR-4740-5p
- hsa-miR-181a-5p
- hsa-miR-6875-3p
- hsa-miR-4474-3p
- hsa-miR-1269b
- hsa-miR-132-3p
- hsa-miR-3176
- hsa-miR-3145-3p
- hsa-miR-4757-5p
- hsa-miR-193b-3p
- hsa-miR-320c
- hsa-miR-3161
- hsa-miR-193b-5p
- hsa-miR-6749-3p
- hsa-miR-4789-5p
- hsa-miR-6744-3p
- hsa-miR-148b-3p
- hsa-miR-454-3p
- hsa-miR-6829-3p
- hsa-miR-4646-3p
- hsa-miR-212-3p
- hsa-miR-320b
- hsa-miR-491-5p
- hsa-miR-4295
- hsa-miR-6791-3p
- hsa-miR-130b-3p
- hsa-miR-6855-5p
- hsa-miR-4801
- hsa-miR-4731-3p
- hsa-miR-3170
- hsa-miR-2355-3p
- hsa-miR-3922-3p
- hsa-miR-130a-3p
- hsa-miR-4642
- hsa-miR-19b-3p
- hsa-miR-660-3p
- hsa-miR-4515
- hsa-miR-181b-5p
- hsa-miR-199b-5p
- hsa-miR-4733-3p
- hsa-miR-301b-3p
- hsa-miR-181c-5p
- hsa-miR-1269a
- hsa-let-7e-5p
- hsa-miR-492
- hsa-miR-455-3p
- hsa-miR-194-3p
- hsa-miR-30a-5p
- hsa-miR-4429
- hsa-miR-26b-5p
- hsa-miR-6890-5p
- hsa-miR-1825
- hsa-miR-148a-3p
- hsa-miR-335-5p
- hsa-miR-3661
- hsa-miR-3666
- hsa-miR-4778-3p
- hsa-miR-2116-3p
- hsa-miR-6878-3p
- hsa-miR-124-3p
- hsa-miR-18a-3p
- hsa-miR-19a-3p
- hsa-miR-155-5p
- hsa-miR-199a-5p
- hsa-miR-599
